Disorders of sacrum
Homo sapiens, Enrichr library PheWeb 2019

Set type: genes mapped to variants associated with a trait
Resource: http://pheweb.sph.umich.edu/

Genes (27):
CPLX2 FBXO32 CDK20 MPPED2 RNASEH2B THNSL2 DRAM1 MTCL1 STAU2 FBXO2 CRYL1 ECH1 STK31 RAC2 ROR1 ARL14EP FGF1 NPY FOXO1 GNPTAB OBP2A SEC24B SOX6 FABP1 RNASE4
AC104534.3 TCF20
